Disease: Diaphragmatic Eventration
Species: Homo sapiens
Database: DisGeNET, all sources
UMLS: C0011981
Class: Congenital Abnormality

Score 0.1 to 0.3 (15):
IGHMBP2, ASNS, CHN1, CHRNG, GLI3, LRP2, MTM1, PIK3CA, WFS1, PLOD3, TRIP4, STRA6, FRAS1, DNAJC19, FREM2

Score below 0.1, mostly text-mined (1):
ZFPM2
